Organism: Homo sapiens
Source: ChEA3 tissue library, circulatory
Content: genes co-expressed with the factor in samples of this tissue

Co-expressed genes (300):
IL1R1 YAP1 C1S DDR2 ADD3 LPAR1 DCAF6 TRIQK PDGFRA C3 DTWD1 STEAP2 IFT80 LGR4 APPL2 MAML2 CYBRD1 ABCA9 STXBP5 BICC1 C1RL CDK14 CCDC80 PRKG1 ZNF25
LHFPL6 RNF170 EBF3 GXYLT2 MAN1A1 FRS2 MAP4K3 GABRE SNX33 CLDN12 PRICKLE2 BMPR1A RNASEL PBX1 CFB PYGO1 FSTL1 FKBP9 SPIN3 CFH PXK OLFML3 COL3A1 FGF7 NT5C2
C1R DENND2B GAS1 TEAD1 NR3C1 SMIM14 SCRN3 FBXO3 UGGT2 VWA8 CREBL2 IFT38 MDFIC SPIDR ABCA1 CLIP4 BNC2 FAM8A1 AP4E1 TUBE1 FRMPD4 BBS9 COL5A2 HEPH UST
ANKRD13A TRAK2 ADAMTS3 ATXN1 ZKSCAN8 ZNF577 AZI2 FAM168A TRIM2 LNPK CUX1 GPR135 COL6A3 ZNF594 SERAC1 NHS RHBDD1 CPQ IL17RD ZHX3 KDM4C GLIS3 FAP OSBPL8 MAPDA
DPP4 SVEP1 SERINC1 ALDH1L2 GSTM2 PRRX1 IGIP STAM2 KIZ SOCS5 FBN1 MAP9 VLDLR USP40 RAB11FIP2 TMEM47 ABCA8 TCTN1 CTBS PID1 TRPA1 EDA2R SAR1A PIK3C3 ACO1
TXNDC15 ATP13A3 PAM FIBIN RYK TSC1 ARHGEF25 GPC6 ENOX1 PTGIS VGLL3 OXR1 PTPN13 LAMA2 PCYOX1 RAB23 ZRANB1 FER SLC2A12 TRAF3IP2 NIPAL2 ZNF470 FUT8 BEND6 S100PBP
ZNF528 DAAM1 FAM120C SLC39A6 KANSL3 L3HYPDH PSD3 BICRAL SH3YL1 DNAH10OS WDR5B ZNF841 NCOA2 ETFDH KLHL5 CFAP44 LMLN COL1A2 PROS1 DOCK11 PPFIA4 PPFIBP2 MXI1 BIVM TMTC2
CPD ANGPTL1 ROBO1 DYNC2H1 CEBPD ZDHHC17 FZD7 MAPK10 GOPC DCUN1D4 ZNF334 DACT3 JDP2 BEST1 UGP2 FBXO25 TBCEL PAK3 RIC1 DNAI3 TRPS1 OSMR SAMTOR RUFY3 MIA3
TSHZ3 BNIP3L CTC-493P15.2 AKT2 TPTEP1 TRANK1 BTAF1 ATP2C1 RNASE4 APLF ZNF514 SLC22A15 RP11-397J20.1 PKDCC PTGFRN DEPTOR TSNAX RSPH3 CDK19 CPS1 SNX30 PJA2 CCL11 CA12 TNKS
ARNT2 SNX18 WDR19 DCN COL16A1 ZNF605 TNS3 AMMECR1 CAMK2D PIM1 HEG1 RP11-65B7.2 ZFP28 DHFR2 NPR3 IL6ST CEMIP TRPC1 CTSO LCA5 SLC2A10 AP3S2 SHOX2 CEP120 JMY
RGPD8 C14orf132 THBS2 CCPG1 IRAK3 DPY19L3 DSTYK TVP23B PPP3CB HSD17B4 ADH5 NCOA3 ZKSCAN8P1 RAD50 COL4A4 SEL1L ZNF558 PDZRN3 TCP11L2 GOLGA8N MLH3 ATAD1 CALD1 CLMP NFE2
SATB2 CRMP1 EHBP1 PRKAB2 CALCOCO1 ARHGAP42 CARF SLC30A9 MR1 KLHDC2 C1orf198 SSPN GLT8D2 DACT1 STRADB MTX3 ANGPTL2 USP32P2 CCDC39 ZNF354B LAMC1 ZBTB41 PPM1A EPS15 SGCE

Transcription factor: ARNT (aryl hydrocarbon receptor nuclear translocator)
